positive regulation of ovarian follicle development (GO:2000386)
Homo sapiens, miEAA, GO Annotations indirect mature

microRNAs (1):
hsa-miR-7-5p
